Organism: Danio rerio
Source: Gene Ontology annotations
Aspect: molecular function
Evidence codes: IBA biological aspect of ancestor; IEA electronic annotation

Genes annotated directly (1):
- mettl2a (methyltransferase 2A, methylcytidine): enables, IBA; IEA

GO term: tRNA (cytidine-N3)-methyltransferase activity
Catalysis of the reaction: a cytidine in tRNA + S-adenosyl-L-methionine = an N3-methylcytidine in tRNA + H+ + S-adenosyl-L-homocysteine.
Identifier: GO:0052735
Synonyms: S-adenosyl-L-methionine:tRNA (cytosine-3-)-methyltransferase activity; S-adenosyl-L-methionine:tRNA cytosine-3-methyltransferase activity; transfer ribonucleate cytosine 3-methyltransferase activity; tRNA (cytidine-3-)-methyltransferase activity; tRNA (cytosine 3)-methyltransferase activity; tRNA (cytosine-3-)-methyltransferase activity
Parent terms: is a tRNA (cytidine) methyltransferase activity
